Organism: Homo sapiens
Source: DSigDB
Evidence: text mining of abstracts

Genes named with it (4):
- AKR1B1 (aldo-keto reductase family 1 member B): PMID 23583739, 21184752, 24910335, 23042182, 23525937, 22496396
- CYLD (CYLD lysine 63 deubiquitinase): PMID 24594034, 22674851, 21243143, 20939563, 23685460, 24745261
- CYP2C8 (cytochrome P450 family 2 subfamily C member 8): PMID 23675771, 24548679, 22496396, 22496396, 22496396, 22496396
- OPN1LW (opsin 1, long wave sensitive): PMID 23178509, 23519207, 23435514, 22736527, 20945312

Compound: benzyl alcohol
